microRNA: hsa-miR-6781-3p
Species: Homo sapiens
Database: DIANA-TarBase v9

Targets supported by HITS-CLIP (3):
CLASP1, RC3H2, RPL37
